GO term: positive regulation of ribosomal small subunit export from nucleus
Species: Bos taurus
Database: Gene Ontology annotations
Description: Any process that activates or increases the frequency, rate or extent of ribosomal small subunit export from nucleus.
Identifier: GO:2000208
Synonyms: positive regulation of ribosomal small subunit export from cell nucleus; positive regulation of ribosomal small subunit export out of nucleus; positive regulation of ribosomal small subunit transport from nucleus to cytoplasm; positive regulation of ribosomal small subunit-nucleus export
Parent terms: is a positive regulation of ribosomal subunit export from nucleus; is a regulation of ribosomal small subunit export from nucleus
Regulates: positively regulates ribosomal small subunit export from nucleus
Aspect: biological process
Evidence codes: IEA electronic annotation

Genes annotated directly (1):
- RIOK2 (RIO kinase 2): involved in, IEA
